Organism: Gallus gallus
Source: Gene Ontology annotations
Aspect: cellular component
Evidence codes: IBA biological aspect of ancestor; IEA electronic annotation

Genes annotated directly (3):
- CNGA1 (cyclic nucleotide gated channel subunit alpha 1): located in, IEA
- SLC24A1 (solute carrier family 24 member 1): located in, IEA
- SPATA7 (spermatogenesis associated 7): is active in, IBA; IEA

GO term: rod photoreceptor outer segment
The outer segment of a vertebrate rod photoreceptor that contains sealed membrane discs that are not connected to the ciliary membrane and containing rhodopsin photoreceptor proteins.
Identifier: GO:0120200
Parent terms: is a photoreceptor outer segment
